# xrcc6

Organism: Homo sapiens
Source: Harmonizome dataset GeneRIF Biological Term Annotations
Set type: biological term
Association: gene-biological term associations from literature-supported statements describing functions of genes
Measurement: association by literature curation

X-ray repair complementing defective repair in Chinese hamster cells 6. The p70/p80 autoantigen is a nuclear complex consisting of two subunits with molecular masses of approximately 70 and 80 kDa. The complex functions as a single-stranded DNA-dependent ATP-dependent helicase. The complex may be involved in the repair of nonhomologous DNA ends such as that required for double-strand break repair, transposition, and V(D)J recombination. High levels of autoantibodies to p70 and p80 have been found in some patients with systemic lupus erythematosus. [provided by RefSeq, Jul 2008] (NCBI Entrez Gene Database, 2547)

Genes (3):
- SREBF2 (sterol regulatory element binding transcription factor 2)
- XRCC5 (X-ray repair cross complementing 5)
- XRCC6 (X-ray repair cross complementing 6)
